EmbryonicStemCell_Soh07_22genes
Homo sapiens, GeneSigDB

Table 2. Selected list of human membrane receptors expressed in hESCs and hEBs arranged in descending order of signal intensity ratio of ESC/EB (Illumina platform). Only those genes with median signal intensities  10 in ESC were retained in this list.

Tissue: Embryonic Stem Cell
Study organism: Human
Platform: Illumina HumanWG 6 V2
Source paper: PMID 17823238, Table21

Genes (21):
- ACVR2B (activin A receptor type 2B)
- ADRA2C (adrenoceptor alpha 2C)
- BMPR1A (bone morphogenetic protein receptor type 1A)
- CRLF3 (cytokine receptor like factor 3)
- ERBB3 (erb-b2 receptor tyrosine kinase 3)
- FGFR4 (fibroblast growth factor receptor 4)
- FLT4 (fms related receptor tyrosine kinase 4)
- FZD5 (frizzled class receptor 5)
- GABBR1 (gamma-aminobutyric acid type B receptor subunit 1)
- GABRB3 (gamma-aminobutyric acid type A receptor subunit beta3)
- GPRC5B (G protein-coupled receptor class C group 5 member B)
- GRIN1 (glutamate ionotropic receptor NMDA type subunit 1)
- HTR3A (5-hydroxytryptamine receptor 3A)
- IL17RB (interleukin 17 receptor B)
- KISS1R (KISS1 receptor)
- NOTCH1 (notch receptor 1)
- PDGFRL (platelet derived growth factor receptor like)
- PTPRZ1 (protein tyrosine phosphatase receptor type Z1)
- RARG (retinoic acid receptor gamma)
- ROR1 (ROR family WNT receptor 1)
- TNFRSF8 (TNF receptor superfamily member 8)
